lauric acid
Homo sapiens, DSigDB

Evidence: PubChem bioassay activity

Targets (2):
- AR (androgen receptor): Ratio Potency (uM) 10.9917 uM
- PAFAH1B2 (platelet activating factor acetylhydrolase 1b catalytic subunit 2)
